Transcription factor: SNAPC5 (small nuclear RNA activating complex polypeptide 5)
Species: Homo sapiens
Database: ChEA3 tissue library, lymphatic
Content: genes co-expressed with the factor in samples of this tissue

Co-expressed genes (300):
PIGBOS1, NBDY, PAIP2, C10orf143, MDP1, TZMP1, VMA12, SERGEF, ZDHHC4, RP11-453E17.3, CHMP4A, RP3-461F17.3, TMEM191C, GPN1, TMEM128, RP11-27I1.4, NOL12, CH17-270A2.2, AAMDC, TMEM191A, RP11-756A22.7, AC092651.1, MRPL46, RPL23AP87, TSTD3P,
CENPBD1P, NUPR2, BMS1P4, KCTD11, DCP1A, RP11-111F5.5, SNUPN, MRPL36, SMIM8, THTPA, RBM4B, SYNJ2BP-COX16, OVCA2, MTLN, BMS1P7, SUGT1P3, RP11-343C2.9, GHRL, MRPL35P3, RPL23AP53, RNY4P13, ACYP2, RPL23AP1, EMG1, AKTIP,
SMURF2P1, AC093642.5, ULK4P2, RP11-795F19.5, ARMH4, CTD-2666L21.1, GPS2, RP11-505K9.4, VPS11, RP11-141C7.2, OR7E38P, RP11-262H14.11, POLR1H, TPTE2P2, TRGV1, AC016582.2, ALG1L2, CCDC192, RP11-84A14.6, LRRC7, WASHC2EP, C16orf82, XX-FW81066F1.2, INTS12, DEFB109D,
GS1-259H13.13, GCSHP3, TUBA3C, RP5-937E21.8, RP13-33H18.1, RP11-23J9.7, LINC00674, BBOF1, CST13P, HCG22, ERICH6, HSFY2, PPP1R2, ANKRD18CP, RP11-402G3.3, AC009120.3, CATSPERZ, RFX4, CH17-472G23.2, AC004381.8, AC010980.2, CXorf51B, CWC15, ZFP90, TUBA3E,
SUGT1P1, C6orf47, PDZK1P1, GOLGA8M, LA16C-306E5.2, AC010547.9, OR7E47P, TSSK1B, RP11-382B18.5, ERVK3-1, RP11-104G3.2, LRRC37BP1, PSPC1P1, ADAM7, BEND3P1, PPP1R2P1, RP11-77K12.5, TRPC5OS, PFN1P3, ZBTB45P1, GLUD1P2, ATG101, PFN1P8, AC000095.12, RPS21P4,
HCG27, AC005779.2, RP1-37E16.12, PFN1P4, ESRRAP2, RP11-23J9.6, RP11-402G3.5, UCHL3, H2BC1, ALX3, RP11-407P15.1, STRIP1, GPR79P, SEC22B, MRPS31P4, GABARAP, RP11-50E11.2, ZC3H10, CSPG4P5, RP11-128B16.5, PPP1R2B, ANKRD20A5P, CCDC196, AC096579.13, SMIM2,
MIPEPP3, PDXDC2P, CD99P1, ST3GAL1P1, RP11-6B6.3, ZNF550, RP11-73B2.6, POLDIP2, PARGP1, BMS1, SRA1, RP11-15H20.8, CASP8AP2, RP11-43F13.1, BMS1P3, MYG1, RP11-55J15.2, ABHD11, CDIPTOSP, ABHD16A, TPTE, SCAMP1, RP11-458D21.5, AF011889.5, ZNF518A,
POLR1HASP, RP3-465N24.5, RP11-123K3.4, FER1L5, IFT70B, XXBAC-BPG32J3.20, BMS1P2, RP11-6L6.2, SPNS1, UBE2Q2P1, RP11-495P10.10, RP11-690I21.3, INHCAP, NBPF5P, CTD-2547E10.6, RFPL3S, AC068279.3, CSPG4P10, RP1-172N19.1, RP11-303G3.6, RP1-302G2.5, AC007875.2, FAM238A, MED4, CTD-2313N18.7,
RP11-108M9.5, RAB1B, NCOR1P1, PGBD4P3, ENPP7P1, RP11-369J21.13, RP11-343C2.7, RAB3A, RP3-511B24.5, SULT1A2, DCAF8L2, RP11-322N21.2, RP11-392E22.5, RP11-763B22.3, CSNK1G1, SRP54-AS1, DEFB109B, RP11-295P9.13, ERVMER34-1, SAPCD1, ZNF345, CCDC197, RP11-574E24.3, CFAP99, OR5BK1P,
C1QTNF9B, RPL23AP34, GFOD3P, ADRB3, TMEM265, LINC00680, CSPG4P11, RNASE11, LASP1NB, DNAAF4, RBBP4P2, WASHC2FP, ZNF761, FADD, INCA1, NR2E3, FAM182B, RP11-1223D19.1, CCDC150P1, TDH, ADAM20P1, ULK4P1, ZNF718, RP11-894J14.5, GAPDHS,
GNRHR, RP11-69H7.2, PRPF18, PFN1P6, PKD1L3, RP4-614O4.11, ATE1OSP, MRPS31P5, TRIM26BP, RP11-697N18.3, RP11-885B4.2, RP11-403I13.4, NKAPP1, RP11-403I13.9, KCNJ13, DET1, R3HDM2, RP11-249L12.1, ULK4P3, AGAP5, CCDC179, UBE2L3, CH17-478G19.2, ZNF705EP, MATN1,
HMGB3P20, METTL17, FAM236A, ZCCHC18, CCDC180, RP11-475I24.9, FBXO24, OR7E126P, NSFL1C, CC2D2B, PRM2, SEPTIN14P19, MED27, FIGNL2, RP11-113C12.4, E2F4, RAB28P5, ZNF596, EAF1, PDPK2P, WEE2, TRGV2, RP11-206L10.8, AC007272.3, PDXDC1
